Organism: Drosophila melanogaster
Source: FlyEnrichr
Each entry lists genes annotated to a Gene Ontology biological process.

Ilp2, Hex-C, Hex-A, Hex-t2, Hex-t1 (cellular glucose homeostasis (GO:0001678))
CG10336, spel1, tim, Msh6, timeout (replication fork arrest (GO:0043111))
Oatp74D, Oatp58Db, Oatp58Dc, Oatp58Da, Oatp33Ea, Oatp33Eb, Oatp26F, Oatp30B (sodium-independent organic anion transport (GO:0043252))
UQCR-C2, YME1L, Afg3l2, CG11110, CG7791, CG9240, CG8728 (mitochondrial protein processing (GO:0034982))
CG11975, Atg18a, Atg9, Atg18b, l(3)76BDm, Atg13 (protein localization to pre-autophagosomal structure (GO:0034497))
nrv3, CG11703, Atpalpha, JYalpha, nrv2, CG5250, CG33310, nrv1 (sodium ion export from cell (GO:0036376))
Dif, Toll-9, Toll-4, Tl, dl, CG7497, Tehao, MstProx (inflammatory response (GO:0006954))
betaggt-I, RabGGTa, Fnta, temp, Fntb, Rep, RabGGTb (protein prenylation (GO:0018342))
CG3511, CG7747, CG11777, Cypl, CG10907 (protein peptidyl-prolyl isomerization (GO:0000413))
Toll-9, Toll-4, Tl, Tehao, MstProx (toll-like receptor signaling pathway (GO:0002224))
Gnpat, CG1271, CG8298, Gk2, Gk1, mino (glycerol-3-phosphate metabolic process (GO:0006072))
Adgf-D, Adgf-E, Adgf-A, Adgf-B, Adgf-C, Ada, Adgf-A2 (inosine biosynthetic process (GO:0046103))
CG6999, CG32708, CG40813, CG32706, CG10993 (endonucleolytic cleavage in 5'-ETS of tricistronic rRNA transcript (SSU-rRNA, 5.8S rRNA, LSU-rRNA) (GO:0000480))
CG10413, NKCC, Ncc69, kcc, CG12773 (chloride ion homeostasis (GO:0055064))
Atg8a, Atg8b, Nprl2, Atg7, Atg6, Atg5 (cellular response to nitrogen starvation (GO:0006995))
prt, st, Vmat, VGlut, bw, w, VGAT (neurotransmitter loading into synaptic vesicle (GO:0098700))
Rrp40, Ski6, Trf4-1, Mtr3, Rrp4, Rrp46, Trf4-2 (polyadenylation-dependent snoRNA 3'-end processing (GO:0071051))
bmm, pdgy, dob, inaE, Hydr2 (acylglycerol catabolic process (GO:0046464))
Nop10, Nop60B, bin3, CG1239, NHP2 (snRNA modification (GO:0040031))
CG6106, AOX3, ry, AOX4, AOX1, AOX2 (purine nucleobase catabolic process (GO:0006145))
Trmt112, CG7544, CG8545, Nsun5, CG10903, CG14683, CG3527 (rRNA base methylation (GO:0070475))
lsn, Vps25, Vps36, CG30423, Vps28 (late endosome to vacuole transport via multivesicular body sorting pathway (GO:0032511))
Sec23, Sec13, Tango1, Sec24AB, Sec24CD, AP-1gamma, grk, Sec31 (cargo loading into vesicle (GO:0035459))
mus201, CG17493, dila, CG31802, slmb, SAK, Gen (regulation of centrosome duplication (GO:0010824))
Smg5, Ogg1, RPA1, rad50, Smg6 (telomere maintenance via telomerase (GO:0007004))
Hsp60D, Fis1, Hsp60A, Hsp60C, Hsp60B, Drp1 (apoptotic mitochondrial changes (GO:0008637))
Sema2a, Sema1a, Sema2b, Sema1b, Sema5c (neural crest cell migration (GO:0001755))
Blm, Fancm, WRNexo, Cap-D3, Xpd, hay (regulation of mitotic recombination (GO:0000019))
trbl, Ptp61F, sty, Sumo, Fak, alph (regulation of MAP kinase activity (GO:0043405))
CG15093, BckdhB, BckdhA, Hmgcl, CG6638, CG17896 (branched-chain amino acid catabolic process (GO:0009083))
su(f), PNPase, CG15160, Ssu72, Suv3, Tailor (RNA 3'-end processing (GO:0031123))
CG5235, olf413, ChAT, Tbh, inaE, ChT (neurotransmitter biosynthetic process (GO:0042136))
Mst27D, Eb1, CG15306, CG32371, CG18190, CG2955 (protein localization to microtubule plus-end (GO:1904825))
CG43321, cac, EMRE, MICU1, MCU, Ca-alpha1D, Ca-alpha1T (calcium ion import (GO:0070509))
UQCR-C2, CG11110, CG7791, CG9240, CG8728 (protein processing involved in protein targeting to mitochondrion (GO:0006627))
Nthl1, Xpac, Ercc1, mei-9, Xpd, hay (nucleotide-excision repair, DNA incision (GO:0033683))
Fife, Rim, Rab3GAP1, BicD, Rab3, NFAT (regulation of synaptic vesicle exocytosis (GO:2000300))
Pi3K59F, Pi3K68D, fwd, DJ-1alpha, Pi3K92E, Pdk1, Pi4KIIIalpha (phosphatidylinositol-mediated signaling (GO:0048015))
p120ctn, pira, PICK1, velo, Prosap, Sumo, Nmnat, Ulp1 (dendritic spine organization (GO:0097061))
Nup107, Nup98-96, PCID2, CG12782, Nup154, Nup133, Rae1 (transcription-dependent tethering of RNA polymerase II gene DNA at nuclear periphery (GO:0000972))

Collection: GO Biological Process 2018
